Organism: Homo sapiens
Source: miEAA, MNDR precursor

microRNAs (12):
hsa-mir-371a, hsa-mir-124-3, hsa-mir-1184-1, hsa-mir-203a, hsa-mir-509-1, hsa-mir-663a, hsa-mir-486-1, hsa-mir-1972-1, hsa-mir-451a, hsa-mir-151a, hsa-mir-124-2, hsa-mir-664a

microRNA set: Carcinoma Neuroendocrine
